Organism: Rattus norvegicus
Source: miEAA, GO Annotations indirect mature

microRNAs (12):
rno-miR-193b-3p, rno-miR-16-5p, rno-miR-15b-5p, rno-miR-129-5p, rno-miR-200a-3p, rno-miR-34a-5p, rno-miR-1-3p, rno-miR-145-5p, rno-miR-21-5p, rno-miR-290, rno-miR-34a-3p, rno-miR-128-3p

microRNA set: hemopoiesis (GO:0030097)
